Organism: Homo sapiens
Source: Enrichr library MAGMA Drugs and Diseases
Set type: genes mapped to variants associated with a trait
Resource: https://github.com/nybell/drugsets/tree/main/DATA/GENESETS

Genes (12):
ABCC8 CALCA CYP1A2 CYP2C19 CYP2C9 CYP2D6 CYP3A4 KCNJ1 KCNJ10 KCNJ11 PPARG SLCO1B1

Gene set: Nateglinide
